Superficial Gastritis
Homo sapiens, Harmonizome dataset DisGeNET Gene-Disease Associations

Link: https://www.disgenet.org/browser/0/1/0/C0267159
Set type: disease
Association: gene-disease associations curated from genetic association studies
Measurement: genetic association by data aggregation from genome-wide association and other genetic association studies

Genes (14):
- PGC (progastricsin)
- CLDN11 (claudin 11)
- CDKN2A (cyclin dependent kinase inhibitor 2A)
- PGA3 (pepsinogen A3)
- GKN1 (gastrokine 1)
- HLA-DQA1 (major histocompatibility complex, class II, DQ alpha 1)
- STAT3 (signal transducer and activator of transcription 3)
- MMP1 (matrix metallopeptidase 1)
- PTGS2 (prostaglandin-endoperoxide synthase 2)
- PCDH17 (protocadherin 17)
- SPP1 (secreted phosphoprotein 1)
- TIMP1 (TIMP metallopeptidase inhibitor 1)
- MT-CO2 (mitochondrially encoded cytochrome c oxidase II)
- SAT2 (spermidine/spermine N1-acetyltransferase family member 2)
